# 285 min post first-cleavage Ce

Organism: Caenorhabditis elegans
Source: WormBase development annotations

The time period encompassing the 285th minute post first cleavage at 20 Centigrade with respect to Sulston's lineage tree.

Genes expressed at this stage: WBPaper00040986 (80):
- tbx-8 (T-box transcription factor tbx-8)
- T22C8.3 (C2H2-type domain-containing protein)
- tbx-35 (T-box transcription factor tbx-35)
- tlp-1 (Zinc finger protein tlp-1)
- saeg-2 (Suppressor of activated egl-4 protein 2)
- ceh-16 (Homeobox protein engrailed-like ceh-16)
- nhr-2 (Nuclear hormone receptor family member nhr-2)
- ceh-41 (Homeobox domain-containing protein)
- ges-1 (Gut esterase 1)
- ttx-3 (LIM/homeobox protein ttx-3)
- sup-37 (C2H2-type domain-containing protein)
- pros-1 (Homeobox protein prospero homolog 1)
- moe-3 (CCCH-type zinc finger protein moe-3)
- pha-4 (Defective pharyngeal development protein 4)
- ceh-43 (Homeobox domain-containing protein;Homeobox protein ceh-43)
- pgp-3 (Multidrug resistance protein pgp-3)
- lin-32 (Protein lin-32)
- B0310.2 (C2H2-type domain-containing protein;Putative zinc finger protein B0310.2)
- mnm-2 (Zinc finger protein mnm-2)
- swsn-7 (ARID domain-containing protein;SWI/SNF chromatin remodeling complex subunit swsn-7)
- C25D7.10 (TPT domain-containing protein)
- zip-8 (bZIP transcription factor 8)
- F21D5.9 (C2H2-type domain-containing protein)
- nfyb-1 (Nuclear transcription factor Y subunit nfyb-1)
- mir-57 (ncRNA)
- ceh-6 (Homeobox protein ceh-6)
- ceh-36 (Homeobox protein ceh-36)
- lsy-27 (Zinc finger protein lsy-27)
- nhr-69 (Nuclear hormone receptor family member nhr-69)
- egl-5 (Homeobox protein egl-5)
- unc-130 (Forkhead box protein unc-130)
- mab-5 (Homeobox protein mab-5)
- egl-27 (Egg-laying defective protein 27;GATA-type domain-containing protein)
- tbx-11 (Putative T-box protein 11)
- lin-11 (Protein lin-11)
- nhr-25 (Nuclear hormone receptor family member nhr-25)
- nhr-49 (NR LBD domain-containing protein;Nuclear hormone receptor family member nhr-49)
- tps-2 (Alpha,alpha-trehalose-phosphate synthase;Trehalose-6-phosphate phosphatase C-terminal domain-containing protein)
- mep-1 (MOG interacting and ectopic P-granules protein 1)
- C50F7.5 (Basic proline-rich protein)
- rbm-26 (C3H1-type domain-containing protein;RRM domain-containing protein)
- eor-1 (C2H2-type domain-containing protein;Zinc finger protein)
- ceh-32 (Homeobox protein ceh-32)
- rad-54.L2 (Helicase ARIP4;Helicase ATP-binding domain-containing protein)
- cnd-1 (Neurogenic differentiation factor 1)
- dpl-1 (Transcription factor dpl-1)
- nhr-171 (Nuclear receptor domain-containing protein)
- vab-7 (Homeobox protein vab-7)
- glp-1 (glp-1/Notch intracellular domain)
- eef-1A.1 (Elongation factor 1-alpha)
- cdc-5L (Cell division cycle 5-like protein)
- dpy-31 (Zinc metalloproteinase dpy-31)
- madf-10 (MADF domain-containing protein)
- attf-4 (AT hook-containing protein attf-4)
- lin-39 (Homeobox protein lin-39)
- nhr-67 (Nuclear hormone receptor family member nhr-67)
- pal-1 (Homeobox protein pal-1)
- hlh-16 (BHLH domain-containing protein)
- ama-1 (DNA-directed RNA polymerase II subunit RPB1)
- dsl-1 (Delta-like protein dsl-1)
- alr-1 (Homeobox ARX homolog alr-1)
- gadr-1 (pseudo)
- lin-26 (Transcription factor lin-26)
- tbx-9 (T-box transcription factor tbx-9)
- die-1 (C2H2-type domain-containing protein)
- elt-6 (Transcription factor elt-6)
- dhhc-10 (Palmitoyltransferase)
- F16B12.6 (DUF7747 domain-containing protein)
- sma-9 (Transcription factor sma-9)
- myrf-2 (Myelin regulatory factor homolog 2, N-terminal)
- R144.3 (C2H2-type domain-containing protein)
- pbrm-1 (Bromo domain-containing protein;HMG box domain-containing protein)
- fkh-4 (Forkhead box protein fkh-4)
- nhr-68 (NR LBD domain-containing protein;Nuclear hormone receptor family member nhr-68)
- cep-1 (Transcription factor cep-1)
- nhr-23 (Nuclear hormone receptor family member nhr-23)
- hlh-3 (Helix-loop-helix protein 3)
- sdz-28 (BTB domain-containing protein)
- ceh-21 (Homeobox protein ceh-21)
- elt-1 (GATA-type domain-containing protein;Transcription factor elt-1)

Identifier: WBls:0000396
Parent terms: is a occurrent; is a C. elegans life stage occurring during gastrulation; part of gastrulating embryo Ce
